Organism: Homo sapiens
Source: miEAA, NPInter mature

microRNAs (41):
hsa-miR-1202 hsa-miR-1255a hsa-miR-1270 hsa-miR-1305 hsa-miR-135a-3p hsa-miR-183-3p hsa-miR-186-3p hsa-miR-191-3p hsa-miR-200b-3p hsa-miR-200c-3p hsa-miR-221-3p hsa-miR-224-3p hsa-miR-296-3p hsa-miR-302c-3p hsa-miR-3123 hsa-miR-3144-3p hsa-miR-3163 hsa-miR-3173-3p hsa-miR-3185 hsa-miR-33a-3p hsa-miR-340-5p hsa-miR-369-3p hsa-miR-376c-3p hsa-miR-425-5p hsa-miR-4268
hsa-miR-429 hsa-miR-4297 hsa-miR-4307 hsa-miR-432-3p hsa-miR-452-3p hsa-miR-494-3p hsa-miR-505-3p hsa-miR-577 hsa-miR-580-3p hsa-miR-615-3p hsa-miR-620 hsa-miR-629-3p hsa-miR-670-5p hsa-miR-765 hsa-miR-802 hsa-miR-889-3p

microRNA set: PLOD2
